# subcommissural organ primordium

Organism: Mus musculus
Source: Alliance of Genome Resources curated wild-type expression
Aspect: anatomical structure

Genes expressed here (3):
- Msx1 (msh homeobox 1): (TS20, knock-in reporter) PMID:12874124
- Dab2 (disabled 2, mitogen-responsive phosphoprotein): (TS20, immunohistochemistry) PMID:18680569; (TS19, immunohistochemistry) PMID:18680569
- Epha7 (Eph receptor A7): (TS20, immunohistochemistry) PMID:10640695

Identifier: EMAPA:36450
Parent terms: part of forebrain-midbrain boundary region
